# negative regulation of cellular senescence

Organism: Homo sapiens
Source: Harmonizome dataset GO Biological Process Annotations 2025
Set type: biological process
Association: gene-biological process associations from curated gene annotations
Measurement: association by literature curation

Any process that stops, prevents or reduces the frequency, rate or extent of cellular senescence. (Gene Ontology, GO_2000773)

Genes (18):
RBL1, TERT, S100A9, FBXO5, TBX2, FZR1, TP63, AKT3, SIRT1, ZKSCAN3, PTEN, CDK6, SIRT6, HMGA2, WNT1, TERF2, YBX1, TWIST1

Link: http://amigo.geneontology.org/amigo/term/GO:2000773
